Organism: Homo sapiens
Source: Enrichr library GTEx Tissues V8 2023
Set type: genes expressed above or below average in a tissue or tissue sample
Resource: https://gtexportal.org/home/

Up-regulated or higher (100):
ANKS4B, ATOH1, ATP10B, B3GNT6, B4GALNT2, BCL2L15, BEST4, CA1, CA7, CALML4, CAPN5, CASP6, CCL15, CDC42EP5, CDH17, CDX1, CDX2, CEACAM1, CEACAM5, CEACAM7, CHST5, CLCA1, CLDN3, CLRN3, COXFA4L3,
DQX1, DSG2, EFNA2, ENTPD8, EPCAM, EPHB2, EPS8L3, ERN2, ETHE1, FABP1, FCGBP, FXYD3, GAL3ST2, GCNT3, GPA33, GUCY2C, HEPACAM2, HHLA2, HOXB9, HSD11B2, HTR3E, IHH, ISX, KRT20, KRT8,
LEFTY1, LGALS4, LRRC19, LRRC31, LYPD8, MISP, MS4A12, MTMR11, MUC12, MUC13, MUC4, MYO7B, NOX1, NPY4R, NXPE1, NXPE2, NXPE4, OTOP2, PHGR1, PIGR, PLA2G10, PLS1, PPP1R14D, PRELID2, PRR15,
PYY, REP15, RETNLB, RXFP4, SACK1E, SATB2, SELENBP1, SLC26A2, SLC26A3, SLC44A4, SLC9A2, ST6GALNAC1, TJP3, TMEM54, TNFRSF11A, TRABD2A, TRIM15, TRIM31, TRIM40, TSPAN1, TSPAN8, TUBAL3, UGT1A10, UGT1A8, URAD

Set: Colon - Transverse Male 20-29
